Organism: Homo sapiens
Source: Harmonizome dataset CCLE Cell Line Gene Expression Profiles
Set type: cell line
Association: gene-cell line associations by differential expression of gene across cell lines
Measurement: gene expression by microarray

High expression (638):
GPR26 AKAIN1 LDB3 SLC8A2 INSC CIMIP2C LRRC73 LOC100507351 FAM184B RBM27 PLIN4 NEDD1 TJAP1 CFAP206 CDH23 EYA1 LOC100132891 RTN4RL2 EDA DUSP15 CFAP61 PLIN5 MYO15A MYO7A HMGCLL1
KCNV1 PABPC5 KCNH6 POU4F3 SHE WDR36 CIB2 SLC25A46 ILKAP BLTP3A HTR4 LCMT2 TMEM74 MAPDA TIMM13 RC3H2 MYO6 PTBP1 RAB15 RNF32-DT FAM241A YAE1 MIMS2 LARS1 RBM24
TIPE1 GABRG1 GRIN2A COQ6 ACTR5 DLK2 PANK2 MCUR1 RXYLT1 KLHL8 RNF20 ABCA5 CA10 LRTM2 GIPC3 KIF19 TCERG1 KRT33B PJVK ACTL7B EFHC2 CLUL1 GPR156 AKNAD1 ADAM11
LINC00588 ATOH1 GNRHR CBLN4 CSNK1A1P1 TDRD6 DAPL1 IRX2 C14orf93 ADAD1 ZNF385A LHFPL5 CEP162 FANCE IRAK1BP1 MATN4 TAAR8 HES6 LYSMD2 GRPEL2 PAPSS1 C10orf95 RBM20 SEMA6B MZT2A
L3MBTL4 RAB11FIP3 TTC7B SLC25A27 TMEM266 DEFB124 MREG SAXO6 LHX3 ACE CLRN1 ERICH3 MSC SPATA42 PPIL6 CYB5R4 MTCH1 GPLD1 RANBP17 C9orf163 CCHCR1 ZSCAN12 LOC100270804 BAALC-AS2 CEP152
LOC441179 BPHL EARS2 GPSM2 PSMC3IP CHRM4 COQ3 PEX5L TCERG1L UQCRQ TMEM167A GABRA2 RNF182 NUSAP1 PCP4 MSH4 USH2A HS3ST5 DACH2 PIN4 ELMOD1 SPSB4 ZNF214 TMEM62 ERCC3
TP53BP1 PAGR1 TYRO3 E2F1 PHOSPHO2 KIFC1 ZNF639 CISD2 CORO2A BARHL1 XRCC4 PIN1 CYP39A1 OTUD7A RAVER2 KCND2 LOC253044 LOC100506858 MDH1B GPR6 RIMS4 THSD7B LOC643923 CLDN9 ST8SIA3
FANCI CLDN5 ICA1L TBR1 DCLK3 APBA1 PDZRN4 FSIP1 RIOK1 EGFEM1P NUP153 HCN1 PHKA1 FAM201A EID1 DGKZ NHLH1 IQCC UGT8 ESPNL ENKD1 HSPA1L LRRC20 DEK ANAPC4
CCDC150 GABRB2 CDH7 RIPPLY2 C2CD4C RASD2 ZNF414 COX11 PIK3CA MYO19 SGTA SCML2 GNL1 PDRG1 DXO VASH2 GPRIN1 ATPAF2 ANP32A LAS1L NAP1L3 CCP110 CNPY1 GPANK1 NUP188
ZNF337 MAP1S PLAAT1 C15orf61 TUBGCP4 HPCA LOC100128361 CEP126 PIGS SOX12 POU6F1 MGC2889 MAGEF1 ACTR3B ANO5 CADM2 CD8B SLC16A10 SGCG FGGY LINC00526 FAM8A1 MRAP2 GTF2A2 HOMER2
ECSIT LOC100630918 ARF2P C6orf136 BLMH NEBL LRRC8C-DT CIRBP-AS1 PPP1R17 LINC01558 ATRNL1 RAB26 PAX2 PVT1 THBS3 KLHL11 NAE1 MAU2 RING1 ODAD2 USP46 C14orf132 AFG3L1P ZNF711 MARCHF1
PRKG2 RFX1 NEXMIF GID4 TMX4 MXI1 FREM1 TAFA1 LYRM4 POU4F2 SLITRK4 DNAI2 PDZD7 ACTL6B LOC100289230 PIN1P1 SLC17A8 TMEM205 FGF21 HDHD5-AS1 EYS IGSF9B INKA2 MNS1 PMCHL2
QSOX2 SCG3 TLX3 TYMSOS ADGRF5 GTF3C4 RMDN3 TDRD10 IDE SIRT5 CCNB2 TIMM8A TMOD4 RFC4 MIR4453HG UNK NEFM SMIM8 EYA4 AMPD3 MZT2B RNASEH2A GRIN3A RRAGD ANKFN1
GPR171 LOC644656 C3orf80 MARCHF3 PRXL2A KIAA0319 KCNC1 ADGRL3 MNT ZBBX AP3M2 SYBU FAM182B CCDC3 VTA1 DKFZp451B082 NELL1 SEC24C CFAP57 DANCR NRSN1 PLEKHJ1 TRIM40 TRPA1 DNAJC5B
SEZ6 NEUROD6 GNAS-AS1 HCG18 MCM2 PSMG4 USH1G ELAVL2 KAZALD1 FNDC5 MPPED2 CBLN1 MGC16275 PRELID2 KIF21A FGF7 AQP4 MYCL PPP1R27 LOC646903 DNAJC27 ENPP4 EFTUD2 FAN1 NELFE
MAFG-AS1 TRA2B MAGI2 LEAP2 ENAH APC AKT2 MAK OR1F1 ELP1 PPP2R2C PSMF1 BTBD17 LIPC DSCAML1 TTC28 DDX46 EPHA6 NOVA1 RPL31 PIAS4 GRIA4 USP1 ZNF835 PSKH2
BRSK2 NEUROD2 LNP1 KCTD17 NALF2 CDH24 GRIK3 MAD2L1BP CCDC178 CYLD LCA5L REM1 NAPB KRT24 ACYP1 HACL2 CELF2 TRBV24-1 LPAR3 MRPS18B NIM1K USP42 CACNB3 PRR5 NPM3
PPP1R10 FOXN4 BRCA1 RIBC1 MDC1 ALMS1 CRIP3 RHBDL3 MBD4 TRMU DTNBP1 LOC648691 DAZAP1 HNRNPC ARMC6 CAMK2N2 RLIG1 PLA2G2D AIPL1 ELOVL4 PGM2L1 SUGP2 NOTCH4 RASL11B KCNS2
LRRN3 NPW SYP DCAF16 TMEM164 TESK2 TMEM108 SCN1B ZDHHC22 LOC100130856 ZPLD1 PRG3 RNF32 CHST9 CRTC1 PSMG3 PMS1 STRADA ASIC2 ICE2 C17orf75 UCK1 SPAG5 PPFIA4 CPM
CLN6 SMG7-AS1 ANKRD26P3 COL21A1 PKIB PGAP4 PPM1E LOC100506302 TDP2 GRIA2 NUDT9 ERC2-IT1 NEUROD1 DHX16 NCAPH2 TMEM120B ANTKMT PROX1-AS1 SGMS1 ARHGEF39 SLC25A31 TIMCC CRYBG3 NEB LOC440028
TAS2R1 MIR600HG GRID1 H4C7 EPHA8 LOC339166 FGF10 CCSER2 C1orf216 LOC100505811 PDE11A ELOB SPTBN4 CRACD PRP4K SH3GLB2 CENPM DUT FBXO9 PIGW OPTC HOXA7 TMPRSS3 ATP13A1 SCAMP5
SMTNL2 TTYH2 SPATA33 SOWAHA GAMT KLRB1 DTWD1 ASTE1 TSACC DSEL ARK2C KCNH7 ISL2 TMEM17 SFMBT2 ZNF827 SOX18 FAAP100 FUZ SUZ12 TSSK2 CTNND2 KAT8 NOD2 PRDX2
PARD6A SSX2IP TENM4 NEURL1B MSANTD1 VARS2 RAB39A RAB3A SLC17A6 FAT4 CHRNB2 MT3 TCF19 RIMS3 HS3ST4 RSPH4A NSRP1 SNAP91 PRPH2 INHBE SKA2 GALNT13 LOC100289092 MAPK14 ATG4C
ZBTB20 MESP1 B3GNT1 LOC90834 PIDD1 GABRB3 SLAIN1 KYAT1 TAS2R40 B4GALNT3 METRN CAMKV SLC38A12 GRM2 KLRD1 TUBA4B PDXP KCNMB2 SRRM4 SLC14A1 TMCC2 CCDC197 GMNN CYP2A6 LRRC58
LINC00028 ECRG4 C10orf71 ATP2B2 MAPT SPMAP2 PPP1R3E PHF21B PXMP4 SLC25A22 KIF1A STRBP FHL5 PPIL1 THOC6 LMAN1L ZDHHC15 PNLIPRP1 XIRP2 RBFOX1 NRG3 RANGRF CC2D2A BOLL ZMYND10
NFIC NR2C2AP SARM1 BUB1B DNAJC19 TUBG1 KLHL32 AGL ANKRD24 CHAF1B DNAI7 TTL KHDC1

Low expression (230):
STYXL1, ANKRD27, CAPN1, SMURF1, PLEKHA8P1, ACTR2, RAB5A, DECR1, TMEM219, CD164, ASAH1, CLSTN1, P2RX4, TMBIM6, RNF24, C1orf174, TM9SF2, UBE2H, VAMP3, IGF2BP2, SAT1, PDCD6IP, PIK3R1, GNAI2, MTRR,
GNG5, CMTM6, LDLR, PLEKHB2, PLOD1, EFR3A, BCL9L, ATL3, LATS2, SCP2, VASP, TMEM248, TCAIM, RAP2B, LASP1, PITPNC1, ENTPD4, MIB2, NGLY1, TRAK1, NPC2, PCDHGB6, GALNT7, TOLLIP, TRAF3IP2,
GPBP1L1, IFNGR1, LPP, PEX10, SERTAD1, ANXA4, CCNYL1, PRNP, ZDHHC3, FTL, RABL3, CCBE1, CTSC, SLMAP, ROCK2, TMEM43, UBP1, VGLL4, UTRN, FAM199X, CD46, ANO6, CCR2, STX3, CLCF1,
BET1, ACO1, ST13, NEAT1, RAP2C, STK17A, BRK1, CCSAP, AHCYL2, ANXA2, FLII, CLIP1, STX4, TNFRSF1A, ARF4, VPS13D, C3orf38, BPNT2, SH3KBP1, SERINC5, RSU1, H2BC12, SDF4, AEBP2, SLC4A7,
CHMP2B, RABGAP1L, RFT1, TRAM1, SPRED1, SEC13, PFDN5, FADS3, TMEM87B, EXOC3, NOC2L, RHOC, NFAT5, EDEM1, UBE2D1, ALCAM, METTL6, CAPNS1, ARL8B, STYX, GLRX, SWT1, GALNT2, OXSR1, MYOT,
C4orf36, ZFP36, LGALS8, SH3BGRL, VAMP8, TRAF5, CYB561A3, UBE3B, KIAA2013, ECM1, LINC02873, ZNF217, SSU72, PDE4DIP, ARPC2, CLINT1, MFN2, MFAP3, SSR2, RNF181, SLC61A1, IDS, ANXA1, MATN3, TMSB10,
P4HA1, SLC35C1, CTBS, CCNQ, SLC39A1, UPP1, COTL1, ADGRE5, PRKAA1, ANXA11, PEX13, BLVRB, RESF1, EEF1AKMT2, MSRB2, LPAR6, CNOT12, SETD7, SHBG, SDE2, RER1, RGMB, C8orf58, MIR23AHG, TGIF1,
HMCN1, DCUN1D1, ETV6, ALAD, EPB41L2, NMNAT1, ARSL, RFX2, ATXN1L, SLC35F5, RAB29, PGD, USP4, TMEM132B, RBMS1, ZYX, PPP1R15A, SPA17, SNAP23, UPK3A, SHISA5, PKD2L2, JADE2, ARPC4, SLC30A5,
EFCAB14, SORCS2, FXYD5, MIDN, CPNE3, WDR48, MTCL1, SPRED2, UBE4A, UGGT1, ANXA2P2, NMI, INTS11, SMAD7, ACTR3, GRINA, ACTN4, ITPRIP, GNB1, APOBEC3B, TMEM135, S100A10, IL11, RBKS, CASP8,
CLCN6, CD226, GALNT10, SLC39A14, VCAM1

Set: CPCN
disease: carcinoma, small cell (Cell Line Ontology, CLO_0002602)
